# rno05330 Allograft rejection

Organism: Rattus norvegicus
Source: miEAA, miRWalk Pathways mature

microRNAs (1):
- rno-miR-21-5p
